Gene list: Severe Hypothyroidism
Species: Homo sapiens
Database: Harmonizome dataset DisGeNET Gene-Disease Associations
Link: https://www.disgenet.org/browser/0/1/0/C0271791
Set type: disease
Association: gene-disease associations curated from genetic association studies
Measurement: genetic association by data aggregation from genome-wide association and other genetic association studies

Genes (8):
POU1F1, TSHR, SLC30A10, DUOX2, SLC20A1, PAX8, FSHR, TG
